dysgammaglobulinemia
Xenopus tropicalis, Alliance of Genome Resources disease annotations

A selective immunoglobulin deficiency disease that is caused by a reduction in some types of gamma globulins.

Identifier: DOID:11702
Synonyms: dysgammaglobulinemias
Parent terms: is a selective immunoglobulin deficiency disease; is a blood protein disease
Child terms with annotated genes: immunoglobulin alpha deficiency (3); selective IgG deficiency disease (1); hyperimmunoglobulin syndrome (15)
Evidence codes: IEA electronic annotation

Associated genes (2):
- cd40lg (CD40 ligand (TNF superfamily, member 5, hyper-IgM syndrome)): implicated via orthology, IEA based on CD40LG (Hsa)
- ung (uracil DNA glycosylase): implicated via orthology, IEA based on UNG (Hsa)

Further genes annotated to more specific terms (17):
aicda, cd40, ctla4, dock8, icos, ifng, ikbkg, il4r, il6r, il6st, LOC105948365, mhc2-dab, stat3, stat3.2, stat6, tyk2, znf341
